Organism: Homo sapiens
Source: ChEA3 tissue library, urinary
Content: genes co-expressed with the factor in samples of this tissue

Co-expressed genes (300):
ROBO2, DACH1, NAALAD2, ZBTB10, KLF12, CDON, PYGO1, UNC5C, GDF11, TFDP2, CBX5, DENND5B, WT1, TIA1, KAT6B, IL17RD, ABI2, CACHD1, COL9A1, NREP, PCM1, GPC3, NCAM1, CDH7, AFF3,
MEIS1, PCDH18, PRTG, ADGRL3, ALDH1A2, ZNF84, CADM1, DCAF16, N4BP2, NAA16, SENP7, CSRNP3, DPY19L3, ZNF594, SCUBE3, TTC28, SEMA3D, ZNF300, SENP6, SFPQ, CCDC8, TUT4, RBFOX2, ZNF423, ZNF606,
COL21A1, BMPR1A, LMX1B, ITGA8, DOK6, FAT3, DNAJC18, C1QTNF7, NEO1, HOXA10, FZD3, ZNF286A, SDK2, ZNF521, RFX3, SESN3, PNMA8A, BMP7, ID4, NR2F1, PCDH9, HMCN1, RASSF9, SPTB, KLHL14,
GPR161, ADGRL2, SULT1E1, GPRASP3, ACVR2B, MYH10, TGIF2, ZSCAN26, CEP78, COLEC12, TSPYL3, YPEL1, CEP57, PDS5B, TSPYL4, APPBP2, CTDSPL2, PPP1R9A, NKAPD1, PLAGL1, PEG3, ZFX, TMEM100, CDH11, IFT81,
GPX7, ZNF516, HOXD11, GUCY1B1, TCF12, SRSF12, CCDC88A, DNMT3A, NTRK2, CRACD, LYPD1, ASXL3, ATXN7L3B, CEP95, WASF3, GPC6, SEPTIN6, MEST, RCN2, TYRO3, C5orf24, HNRNPDL, OTUD3, CEP97, DCC,
EDNRA, TENM4, PRDX3P3, SMAD4, GPBP1, CNTN5, ZNF454, FAM161A, LUC7L, DZIP1, MATR3, NR2F2, NSD1, RSBN1L, CLIP3, ROR2, TNKS, FAT4, DACH2, NHLRC2, ZNF260, WNK3, ST6GAL2, RNF144A, FBN2,
ETNK1, KDM2B, FREM1, BCLAF1, DCHS2, ICE2, ARHGAP28, SKIDA1, RBBP4, ZNF704, HIF3A, OPCML, C6orf118, AGTR2, HP1BP3, FAM117B, ZNF354C, KBTBD6, TEX15, RFTN2, TRIL, ARHGAP20, GRIK2, AUTS2, PTCH1,
ZC3H13, RAB11FIP2, LRRIQ1, PTPRG, ITGA9, SMAD5, ZBTB5, HOXD10, CHRNA7, ZDHHC17, BRD8, RSRC2, ADAMTS15, ANGPT1, HS3ST3B1, KLHDC10, UTP14C, PLAG1, GRIN2A, LEF1, ZNF326, SMARCE1, PTGR3, JMY, ZSCAN12,
HRC, OCA2, PTN, PELI2, ZC3H14, NFATC4, ZFYVE16, EFNB3, KIF3A, CEP162, ZNF24, HOXA11, RBM5, ARL5B, STMN1, GPALPP1, TMEM98, ZKSCAN8, BCL7A, C1QTNF3, LATS1, TTYH2, UBTD2, SLIT1, DGKK,
ADGRG2, DCHS1, PNISR, EML4, EMID1, ZNF660, TCAF1, RP11-382A20.3, AC240274.1, SPSB4, CPED1, CDO1, EPHA4, RP11-213G2.3, POGZ, NKAIN2, FLVCR1, RPGRIP1L, TCF21, WDR19, GAS1, ZZZ3, CCP110, EPC1, RBM26,
RP11-366M4.14, ZNF268, STOX1, SLC16A10, FRAS1, TMEM170A, SPECC1L, COL2A1, PPP4R2, ZNF555, ZNF568, BPTF, CNTN4, ZNF677, ADAMTS16, ZFP14, NOTCH2, REST, ZNF214, ARB2A, DOCK7, GJA3, CEP290, DOC2B, ALG10B,
LRRC4C, ADD3, DAPL1, CREBZF, GXYLT2, KMT5B, ITM2C, CEP68, CNKSR3, CEP41, MYEF2, SREK1, USP49, BAHCC1, H2AZ2, SRSF10, NCBP3, MEX3A, SMO, ZFP30, ZNF559, TP53BP1, IL11RA, SETBP1, EPHA7

Transcription factor: SMAD9 (SMAD family member 9)
